Organism: Homo sapiens
Source: Enrichr library Rummagene kinases
Set type: gene sets mined from supplementary tables of open-access papers
Resource: https://rummagene.com/

Genes (26):
- C2CD2L (C2CD2 like)
- STMN1 (stathmin 1)
- PML (PML nuclear body scaffold)
- NRP1 (neuropilin 1)
- CX3CL1 (C-X3-C motif chemokine ligand 1)
- SHISAL1 (shisa like 1)
- SCG3 (secretogranin III)
- C1QB (complement C1q B chain)
- TRIM24 (tripartite motif containing 24)
- SCG2 (secretogranin II)
- GABRA2 (gamma-aminobutyric acid type A receptor subunit alpha2)
- ARL5A (ARF like GTPase 5A)
- PTGR1 (prostaglandin reductase 1)
- ITM2C (integral membrane protein 2C)
- STMN3 (stathmin 3)
- SORCS1 (sortilin related VPS10 domain containing receptor 1)
- SLC8A2 (solute carrier family 8 member A2)
- HDAC2 (histone deacetylase 2)
- HIVEP2 (HIVEP zinc finger 2)
- THBS3 (thrombospondin 3)
- LANCL1 (LanC like glutathione S-transferase 1)
- HOMER1 (homer scaffold protein 1)
- PRKCD (protein kinase C delta)
- EPHA4 (EPH receptor A4)
- CEBPA (CCAAT enhancer binding protein alpha)
- SEMA4A (semaphorin 4A)

Set: PMC9213612-11357 2022 533 MOESM5 ESM.docx-6-HS Gene ID MAP3K14
Study: PMC9213612
